Organism: Mus musculus
Source: Gene Ontology annotations (part 2 of 2)
Aspect: biological process
Further genes annotated only to more specific terms: 1097
Evidence codes: IBA biological aspect of ancestor; IC inferred by curator; IDA direct assay; IEA electronic annotation; IGI genetic interaction; IMP mutant phenotype; ISA sequence alignment; ISO sequence orthology; ISS sequence or structural similarity; NAS non-traceable author statement; TAS traceable author statement

Genes annotated directly, continued:
- Rbm39: acts upstream of or within, IDA PMID:11704680
- Myrf: involved in, IDA PMID:31828317
- Smarca2: involved in, NAS PMID:11263494; NAS PMID:17340523; NAS PMID:17920018; NAS PMID:29374058
- Bcl7c: involved in, NAS PMID:18809673; NAS PMID:29374058
- Creb1: involved in, IDA PMID:12871976; IBA
- Brwd1: acts upstream of or within, IDA PMID:12889071 | involved in, IBA
- Hcfc2: involved in, IMP PMID:28970238; IEA
- Tle5: acts upstream of or within, IGI with Msx1 (regulates transcription by RNA polymerase II; has input Gnrh1) PMID:16002402
- Usp16 (ubiquitin specific peptidase 16): involved in, IDA PMID:24034696
- Sox9: acts upstream of or within, IDA PMID:19796622; IDA PMID:23840004
- Ccnd1: involved in, IGI with Apc (negatively regulates transcription by RNA polymerase II; negatively regulates cell differentiation) PMID:15314168
- Dlx1: acts upstream of or within, IGI with Dlx2 (part of forebrain neuron fate commitment; regulates transcription by RNA polymerase II) PMID:17678855; IGI with Dlx2 (regulates transcription by RNA polymerase II) PMID:22920256 | involved in, IDA PMID:22920256; IBA
- Barhl2: involved in, IBA; ISO; IEA
- Pou4f3: acts upstream of or within, IDA PMID:15465029 | involved in, IBA
- Hmgn3: acts upstream of or within, IMP PMID:21278158
- Bnc1: acts upstream of or within, IMP (regulates transcription by RNA polymerase II) PMID:16624857
- Smarce1: involved in, NAS PMID:11263494; NAS PMID:17340523; NAS PMID:17920018; NAS PMID:18809673
- Zhx2: acts upstream of or within, IMP (has input Afp) PMID:7523852 | involved in, IBA
- Trp53: acts upstream of or within, IDA PMID:24013501 | involved in, IEA; ISO; ISS (part of DNA damage response; has input Lrp1) PMID:30089260
- Foxa1: acts upstream of or within, IMP PMID:16214823 | involved in, IBA
- Stat5b: acts upstream of or within, IGI with Stat5a (has input Tcrg) PMID:15294943 | involved in, IBA
- Bptf: involved in, IEA; IBA; ISO
- Rela: involved in, TAS (part of macrophage activation; part of cellular response to lipopolysaccharide; occurs in macrophage) PMID:29435413; IEA; ISO
- Bicra: involved in, NAS PMID:29374058
- Smarcb1: involved in, NAS PMID:11263494; NAS PMID:17340523; NAS PMID:17920018; NAS PMID:18809673; 1 more

Genes annotated directly: involved in, IEA; IBA (63):
- Arid3a (AT-rich interaction domain 3A)
- Arid3b (AT-rich interaction domain 3B)
- Arid3c (AT-rich interaction domain 3C)
- Batf
- Batf2
- Batf3
- E2f1
- E2f2
- E2f3
- E2f5
- E2f7
- E2f8
- Ehf (ets homologous factor)
- Elf1
- Elf3 (E74-like factor 3)
- Elf4
- Elf5 (E74-like factor 5)
- Elk1
- Elk3
- Elk4
- Epc1 (enhancer of polycomb homolog 1)
- Epc2 (enhancer of polycomb homolog 2)
- Erf (Ets2 repressor factor)
- Erfl (ETS repressor factor like)
- Erg
- Ets2
- Etv1 (ets variant 1)
- Etv2 (ets variant 2)
- Etv3 (ets variant 3)
- Etv3l (ets variant 3-like)
- Etv4 (ets variant 4)
- Etv5 (ets variant 5)
- Etv6 (ets variant 6)
- Fli1
- Fosb
- Fosl1 (fos-like antigen 1)
- Grhl1
- Grhl3
- Hnf1b (HNF1 homeobox B)
- Hoxb1 (homeobox B1)
- Hoxd1 (homeobox D1)
- Lyl1 (lymphoblastomic leukemia 1)
- Med1 (mediator complex subunit 1)
- Med14 (mediator complex subunit 14)
- Med20 (mediator complex subunit 20)
- Med4 (mediator complex subunit 4)
- Med6 (mediator complex subunit 6)
- Med8 (mediator complex subunit 8)
- Nfe2 (nuclear factor, erythroid derived 2)
- Nfe2l2 (nuclear factor, erythroid derived 2, like 2)
- Nfe2l3 (nuclear factor, erythroid derived 2, like 3)
- Nhlh1 (nescient helix loop helix 1)
- Nhlh2 (nescient helix loop helix 2)
- Nrf1 (nuclear respiratory factor 1)
- Pou3f1
- Pou3f3
- Pou3f4
- Spdef
- Spib
- Spic
- Tal2 (T cell acute lymphocytic leukemia 2)
- Tfcp2l1
- Ubp1 (upstream binding protein 1)

Genes annotated directly: involved in, IBA (778):
2010315B03Rik, 2610008E11Rik, 2610021A01Rik, 4930522L14Rik, A430033K04Rik, Aebp2, Ahrr, Alx3, Arid1b, Arid4a, Arid4b, Arid5a, Arid5b, Arnt, Arnt2, Arx, Ascl4, Ascl5, Atf6, Atf6b, Atf7, Atmin, AU041133, B020011L13Rik, Bach1,
Bach2, Barhl1, Barx1, Barx2, Baz2a, Baz2b, Bbx, BC024063, Bmal1, Brd1, Brpf1, Brpf3, Brwd3, Bsx, Camta1, Carf, Cc2d1a, Cc2d1b, Cdc5l, Cdc5lrt8, Cdc5lrt9, Cebpe, Cic, Clock, Creb3,
Creb3l1, Creb3l2, Creb3l3, Creb3l4, Creb5, Crebrf, Crem, Crx, Csrnp1, Csrnp2, Csrnp3, Ctbp1, Ctbp2, Ctcf, Ctcfl, Cux1, Cux2, Dach1, Dach2, Dbx2, Dlx3, Dlx4, Dlx5, Dlx6, Dmbx1,
Dmrt1, Dmrt2, Dmrt3, Dmrta1, Dmrta2, Dmrtb1, Dmtf1, Drgx, Duxf1, Duxf3, E4f1, Ebf1, Ebf2, Ebf3, Ebf4, Egr2, Egr3, Egr4, Emx1, Emx2, En1, En2, Esr1, Esr2, Esrra,
Esrrb, Esrrg, Evx2, Fezf1, Foxb1, Foxb2, Foxc1, Foxc2, Foxd1, Foxd2, Foxd3, Foxd4, Foxe3, Foxf1, Foxf2, Foxg1, Foxi1, Foxi2, Foxj1, Foxj2, Foxj3, Foxk2, Foxl1, Foxl2, Foxl3,
Foxn1, Foxo4, Foxp1, Foxp2, Foxp4, Foxq1, Gbx1, Gbx2, Gcm1, Gcm2, Gfi1, Gfi1b, Gli1, Gli2, Gli3, Glis3, Gm10033, Gm10778, Gm12258, Gm14295, Gm14322, Gm14325, Gm14399, Gm14401, Gm14403,
Gm14412, Gm14418, Gm14443, Gm14444, Gm15446, Gm17655, Gm2381, Gm29106, Gm35315, Gm3604, Gm45871, Gm4924, Gm5141, Gm6871, Gm7072, Gps2, Gsc, Gzf1, Hbp1, Hdx, Hesx1, Hic1, Hic2, Hinfp, Hivep1,
Hivep2, Hivep3, Hmx1, Hmx2, Hmx3, Hnrnpk, Homez, Hopx, Hoxa10, Hoxa11, Hoxa13, Hoxa2, Hoxa3, Hoxa5, Hoxa6, Hoxa7, Hoxa9, Hoxb13, Hoxb2, Hoxb5, Hoxb6, Hoxb7, Hoxb8, Hoxb9, Hoxc10,
Hoxc11, Hoxc13, Hoxc5, Hoxc6, Hoxc8, Hoxc9, Hoxd10, Hoxd11, Hoxd13, Hoxd3, Hoxd8, Hoxd9, Hr, Hsf2, Hsf3, Hsf4, Hsf5, Ikzf2, Ikzf3, Ikzf4, Ikzf5, Irf2bp1, Irf2bp2, Irf2bpl, Irf4,
Irf5, Irf6, Irf7, Irf8, Irf9, Irx1, Irx2, Irx3, Irx6, Jade1, Jade2, Jade3, Jmjd1c, Kat6a, Kat6b, Kdm3a, Kdm3b, Klf1, Klf10, Klf11, Klf12, Klf14, Klf15, Klf2, Klf3,
Klf6, Klf7, Klf8, Klf9, Lbx2, Lhx1, Lhx2, Lhx3, Lhx4, Lhx5, Lhx6, Lhx8, Lhx9, Lin9, Lmx1a, Maf, Mafa, Maff, Mafg, Mafk, Mamstr, Maz, Mecom, Med21, Med23,
Med29, Med31, Men1, Meox1, Meox2, Mesp1, Mesp2, Mga, Mideas, Mixl1, Mkx, Mllt10, Mnt, Morf4l1, Morf4l2, Mrgbp, Msgn1, Msl3, Msl3l2, Msx1, Msx2, Mtdh, Mxd1, Mxd3, Mxd4,
Mxi1, Myc, Mycl, Mycn, Mycs, Myf5, Myf6, Myt1, Nacc1, Nacc2, Nanog, Ncoa7, Nfia, Nfib, Nfic, Nfix, Nkrf, Nkx1-1, Nkx1-2, Nkx2-2, Nkx2-3, Nkx2-4, Nkx2-6, Nkx2-9, Nkx3-1,
Nkx3-2, Nkx6-3, Noto, Npas1, Npas2, Npas3, Npas4, Nr2c1, Nr3c2, Nr4a1, Nr4a2, Nr4a3, Nr5a2, Nr6a1, Nrl, Nupr2, Obox1, Obox2, Obox3, Obox5, Obox6, Obox7, Obox8, Onecut2, Ovol1,
Ovol2, Ovol3, Pasd1, Pax1, Pax2, Pax3, Pax4, Pax5, Pax7, Pax8, Pax9, Pcbp3, Pcbp4, Pcgf3, Pcgf5, Pcgf6, Peg3, Pgr, Phf14, Phf20, Phf20l1, Phf6, Phip, Pias4, Pitx1,
Pitx3, Platr25, Pou1f1, Pou2f1, Pou2f2, Pou4f1, Pou4f2, Pou5f2, Pou6f1, Pou6f2, Ppp1r13l, Prdm11, Prdm14, Prdm16, Prdm2, Prdm5, Prop1, Prox1, Prox2, Prrx1, Prrx2, Psmd10, Pura, Purb, Purg,
Pygo1, Rax, Rbak, Rcor1, Rcor2, Rcor3, Rex2, Rfx1, Rfx3, Rfx5, Rfx6, Rfx7, Rfx8, Rfxap, Rhox1, Rhox13, Rhox2b, Rhox2c, Rhox2d, Rhox2f, Rhox2g, Rhox2h, Rhox3c, Rhox3f, Rhox3h,
Rhox5, Rhox7a, Rhox7b, Rorb, Rreb1, Rrp1, Rrp1b, Rtf1, Ruvbl1, Ruvbl2, Sall1, Sall3, Sall4, Shox2, Sim1, Sim2, Six1, Six2, Six3, Six4, Six5, Six6, Smad5, Smad6, Smad7,
Smad9, Sohlh2, Sox13, Sox30, Sox5, Sox6, Sp110, Sp140l1, Sp2, Sp3, Sp5, Sp6, Sp8, Sp9, Spen, St18, Stat3, Stat4, Stat6, Supt20, Tada1, Tbr1, Tbx10, Tbx15, Tbx18,
Tbx19, Tbx20, Tbx21, Tbx22, Tbx3, Tbx4, Tbx5, Tbx6, Tcf12, Tcf4, Tead1, Tead2, Tead3, Tfdp1, Tfdp2, Tfe3, Tfeb, Tfec, Thap1, Thap11, Tlx1, Tlx3, Tnip1, Tnip2, Tnip3,
Tox, Tox2, Tox3, Tox4, Trerf1, Trim24, Trim33, Trim66, Trps1, Tshz1, Tshz2, Tshz3, Usp27x, Usp51, Vax1, Vax2, Vezf1, Vgll1, Vgll2, Vgll3, Vsx2, Wdr5b, Wiz, Yeats4, Zbed6,
Zbtb17, Zbtb18, Zbtb22, Zbtb3, Zbtb41, Zbtb42, Zbtb43, Zbtb48, Zbtb5, Zbtb7b, Zbtb7c, Zbtb8a, Zbtb8b, Zbtb9, Zeb1, Zeb2, Zfhx2, Zfhx4, Zfp1, Zfp1004, Zfp1005, Zfp1007, Zfp1010, Zfp105, Zfp11,
Zfp110, Zfp112, Zfp12, Zfp120, Zfp128, Zfp13, Zfp14, Zfp141, Zfp146, Zfp160, Zfp169, Zfp182, Zfp184, Zfp2, Zfp212, Zfp213, Zfp229, Zfp236, Zfp239, Zfp24, Zfp26, Zfp260, Zfp263, Zfp266, Zfp267,
Zfp268, Zfp27, Zfp275, Zfp276, Zfp28, Zfp281, Zfp287, Zfp292, Zfp296, Zfp30, Zfp316, Zfp319, Zfp322a, Zfp329, Zfp334, Zfp345, Zfp352, Zfp354a, Zfp354b, Zfp354c, Zfp358, Zfp362, Zfp369, Zfp37, Zfp382,
Zfp383, Zfp384, Zfp386, Zfp39, Zfp40, Zfp408, Zfp41, Zfp410, Zfp418, Zfp42, Zfp423, Zfp426, Zfp433, Zfp442, Zfp445, Zfp457, Zfp458, Zfp46, Zfp467, Zfp472, Zfp493, Zfp518a, Zfp518b, Zfp523, Zfp524,
Zfp534, Zfp54, Zfp541, Zfp551, Zfp553, Zfp558, Zfp563, Zfp568, Zfp574, Zfp575, Zfp58, Zfp580, Zfp582, Zfp583, Zfp59, Zfp597, Zfp599, Zfp60, Zfp600, Zfp607b, Zfp608, Zfp612, Zfp616, Zfp619, Zfp62,
Zfp626, Zfp628, Zfp629, Zfp637, Zfp639, Zfp641, Zfp644, Zfp647, Zfp648, Zfp654, Zfp655, Zfp667, Zfp668, Zfp672, Zfp683, Zfp69, Zfp691, Zfp697, Zfp707, Zfp708, Zfp710, Zfp711, Zfp712, Zfp715, Zfp735,
Zfp738, Zfp74, Zfp740, Zfp747l1, Zfp758, Zfp760, Zfp764, Zfp764l1, Zfp770, Zfp771, Zfp775, Zfp780b, Zfp784, Zfp786, Zfp787, Zfp788, Zfp808, Zfp809, Zfp81, Zfp811, Zfp82, Zfp820, Zfp821, Zfp825, Zfp846,
Zfp850, Zfp853, Zfp865, Zfp867, Zfp871, Zfp873, Zfp879, Zfp882, Zfp90, Zfp92, Zfp930, Zfp931, Zfp932, Zfp934, Zfp937, Zfp938, Zfp942, Zfp944, Zfp945, Zfp946, Zfp949, Zfp950, Zfp951, Zfp952, Zfp955b,
Zfp960, Zfp961, Zfp963, Zfp97, Zfp971, Zfp976, Zfp979, Zfp980, Zfp981, Zfp982, Zfp983, Zfp984, Zfp985, Zfp988, Zfp989, Zfp990, Zfp992, Zfp994, Zfp995, Zfp998, Zfx, Zfy1, Zhx1, Zhx3, Zic1,
Zic2, Zic4, Zic5, Zik1, Zkscan1, Zkscan14, Zkscan16, Zkscan17, Zkscan2, Zkscan3, Zkscan4, Zkscan5, Zkscan6, Zkscan7, Zmiz1, Zmiz2, Zscan10, Zscan12, Zscan2, Zscan20, Zscan21, Zscan26, Zscan4b, Zscan4d, Zscan4e,
Zscan4f, Zxdb, Zxdc

Genes annotated directly: involved in, IEA; ISO (34):
- Ogt (O-linked N-acetylglucosamine (GlcNAc) transferase (UDP-N-acetylglucosamine:polypeptide-N-acetylglucosaminyl transferase))
- Thra (thyroid hormone receptor alpha)
- Atp2b4 (ATPase, Ca++ transporting, plasma membrane 4)
- Cdk19 (cyclin dependent kinase 19)
- Stox1 (storkhead box 1)
- Ctdsp1 (CTD small phosphatase 1)
- Ccnc (cyclin C)
- Tfcp2
- Fstl3 (follistatin-like 3)
- Uri1 (URI1, prefoldin-like chaperone)
- Smad3 (SMAD family member 3)
- Dgkq (diacylglycerol kinase, theta)
- Id2 (inhibitor of DNA binding 2)
- Zfp579 (zinc finger protein 579)
- Taf12 (TATA-box binding protein associated factor 12)
- Ppard (peroxisome proliferator activator receptor delta)
- Sub1 (SUB1 homolog, transcriptional regulator)
- Nfkb1 (nuclear factor of kappa light polypeptide gene enhancer in B cells 1, p105)
- Hras (Hras proto-oncogene, GTPase)
- Taf5l (TATA-box binding protein associated factor 5 like)
- Arrb1 (arrestin, beta 1)
- Hdac1 (histone deacetylase 1)
- Taf6 (TATA-box binding protein associated factor 6)
- Rad21 (RAD21 cohesin complex component)
- Phb2 (prohibitin 2)
- Supt3 (SPT3, SAGA and STAGA complex component)
- Ercc2 (excision repair cross-complementing rodent repair deficiency, complementation group 2)
- Scap (SREBF chaperone)
- Taf10 (TATA-box binding protein associated factor 10)
- Taf4 (TATA-box binding protein associated factor 4)
- Atxn7 (ataxin 7)
- Sos1 (SOS Ras/Rac guanine nucleotide exchange factor 1)
- Fus (fused in sarcoma)
- Zbtb46 (zinc finger and BTB domain containing 46)

Genes annotated directly: involved in, IBA; IEA; ISO (11):
Atf1, Atxn7l3, Cbfb, Hsf1, Nfya, Nfyb, Nfyc, Runx3, Usf1, Usp22, Yy1

Genes annotated directly: involved in, IBA; IEA (32):
- Bcl11a
- Bhlha9 (basic helix-loop-helix family, member a9)
- Cdx1 (caudal type homeobox 1)
- Cdx4 (caudal type homeobox 4)
- Ferd3l
- Figla (folliculogenesis specific basic helix-loop-helix)
- Hand1 (heart and neural crest derivatives expressed 1)
- Hand2 (heart and neural crest derivatives expressed 2)
- Hoxb3 (homeobox B3)
- Irf3 (interferon regulatory factor 3)
- Kat7 (K(lysine) acetyltransferase 7)
- Msc (musculin)
- Nr3c1 (nuclear receptor subfamily 3, group C, member 1)
- Ptf1a
- Sall2
- Satb1 (special AT-rich sequence binding protein 1)
- Satb2 (special AT-rich sequence binding protein 2)
- Scx
- Tcf15
- Tcf21
- Tcf23
- Tcf24
- Tcf7l1
- Twist1
- Zbtb47 (zinc finger and BTB domain containing 47)
- Zbtb7a (zinc finger and BTB domain containing 7a)
- Zfhx3 (zinc finger homeobox 3)
- Zfp148 (zinc finger protein 148)
- Zfp652 (zinc finger protein 652)
- Zfp653 (zinc finger protein 653)
- Zfp692 (zinc finger protein 692)
- Zfp91 (zinc finger protein 91)

Genes annotated directly: involved in, IBA; ISO (13):
Zfp689, Yy2, Hif3a, Foxa2, Stat1, Sp4, Runx2, Runx1, Sp1, Ahr, Irx5, Stat2, Eny2

Genes annotated directly: involved in, ISO (23):
- App (amyloid beta precursor protein)
- Brd3 (bromodomain containing 3)
- Cask (calcium/calmodulin dependent serine protein kinase)
- Cdk2ap1 (cyclin dependent kinase 2 associated protein 1)
- Dhx9 (DExH-box helicase 9)
- Eloa (elongin A)
- Gmeb2 (glucocorticoid modulatory element binding protein 2)
- Gnas (GNAS complex locus)
- Hmox1 (heme oxygenase 1)
- Kat2a (K(lysine) acetyltransferase 2A)
- Mlxipl (MLX interacting protein-like)
- Mrtfa
- Pam (peptidylglycine alpha-amidating monooxygenase)
- Ptafr (platelet-activating factor receptor)
- Safb (scaffold attachment factor B)
- Sfrp5 (secreted frizzled-related sequence protein 5)
- Srebf2 (sterol regulatory element binding factor 2)
- Taf2 (TATA-box binding protein associated factor 2)
- Taf5 (TATA-box binding protein associated factor 5)
- Taf9 (TATA-box binding protein associated factor 9)
- Trak2 (trafficking protein, kinesin binding 2)
- Trrap
- Vegfa (vascular endothelial growth factor A)

Genes annotated directly: involved in, IEA (82):
- Vsx1 (visual system homeobox 1)
- Stox2 (storkhead box 2)
- Ctdspl (CTD small phosphatase like)
- Zfp977 (zinc finger protein 977)
- Tef (thyrotroph embryonic factor)
- Zfp217 (zinc finger protein 217)
- Gsx2 (GS homeobox 2)
- Zfat (zinc finger and AT hook domain containing)
- Supt5 (suppressor of Ty 5, DSIF elongation factor subunit)
- Zbtb11 (zinc finger and BTB domain containing 11)
- Med12 (mediator complex subunit 12)
- Hlf
- Zfp507 (zinc finger protein 507)
- Ctdspl2 (CTD small phosphatase like 2)
- Tsc22d1 (TSC22 domain family, member 1)
- Tada2b (transcriptional adaptor 2B)
- Gata6 (GATA binding protein 6)
- Gata5 (GATA binding protein 5)
- Ctr9
- Med13l (mediator complex subunit 13-like)
- Nfxl1
- Hoxc12 (homeobox C12)
- Ccnt2 (cyclin T2)
- Zfp513 (zinc finger protein 513)
- Zfp664 (zinc finger protein 664)
- Nck1 (non-catalytic region of tyrosine kinase adaptor protein 1)
- Tstd1 (thiosulfate sulfurtransferase (rhodanese)-like domain containing 1)
- Med19 (mediator complex subunit 19)
- Fam170a (family with sequence similarity 170, member A)
- Zfp280c (zinc finger protein 280C)
- Ccnt1 (cyclin T1)
- Rpf2 (ribosome production factor 2 homolog)
- Dbp (D site albumin promoter binding protein)
- Gm32687 (predicted gene, 32687)
- Rbpjl (recombination signal binding protein for immunoglobulin kappa J region-like)
- Hoxd12 (homeobox D12)
- L3mbtl1 (L3MBTL1 histone methyl-lysine binding protein)
- Cdk1 (cyclin dependent kinase 1)
- Tsc22d2 (TSC22 domain family, member 2)
- Ssu72
- Zfp280d (zinc finger protein 280D)
- Tsc22d3 (TSC22 domain family, member 3)
- Rbl1 (RB transcriptional corepressor like 1)
- Uncx (UNC homeobox)
- Med12l (mediator complex subunit 12-like)
- Zfpm2 (zinc finger protein, multitype 2)
- Ccnl2 (cyclin L2)
- Ccnq (cyclin Q)
- Hlx (H2.0-like homeobox)
- Mapk1 (mitogen-activated protein kinase 1)
- Zfpm1 (zinc finger protein, multitype 1)
- Zfp768 (zinc finger protein 768)
- Chd5 (chromodomain helicase DNA binding protein 5)
- Crebzf
- Dyrk1a (dual-specificity tyrosine phosphorylation regulated kinase 1a)
- Foxi3 (forkhead box I3)
- Zbtb49 (zinc finger and BTB domain containing 49)
- Zfp219 (zinc finger protein 219)
- Psmc5 (protease (prosome, macropain) 26S subunit, ATPase 5)
- Gata1 (GATA binding protein 1)
- Cdk11b (cyclin dependent kinase 11B)
- Ccnl1 (cyclin L1)
- Gata2 (GATA binding protein 2)
- Med22 (mediator complex subunit 22)
- Zfp516 (zinc finger protein 516)
- Rb1 (RB transcriptional corepressor 1)
- Gm9376 (predicted gene 9376)
- Med10 (mediator complex subunit 10)
- Med13 (mediator complex subunit 13)
- Bcl11b (B cell leukemia/lymphoma 11B)
- Rpap2
- Ccnk (cyclin K)
- Nck2 (non-catalytic region of tyrosine kinase adaptor protein 2)
- Ctdsp2 (CTD small phosphatase 2)
- Med18 (mediator complex subunit 18)
- Med11 (mediator complex subunit 11)
- Gm19965 (predicted gene, 19965)
- Med9 (mediator complex subunit 9)
- Ctdp1 (CTD phosphatase subunit 1)
- Cggbp1 (CGG triplet repeat binding protein 1)
- Tsc22d4 (Tsc22 domain family, member 4)
- Ppp2ca (protein phosphatase 2 (formerly 2A), catalytic subunit, alpha isoform)

Genes annotated directly: involved in, ISS; IEA; ISO (11):
- Brca1 (breast cancer 1, early onset)
- Ddx17 (DEAD box helicase 17)
- Elp3 (elongator acetyltransferase complex subunit 3)
- Elp4 (elongator acetyltransferase complex subunit 4)
- Inhba (inhibin beta-A)
- Kdm1a (lysine (K)-specific demethylase 1A)
- Mnat1 (menage a trois 1)
- Pkn1 (protein kinase N1)
- Prkcb (protein kinase C, beta)
- Sirt7 (sirtuin 7)
- Smarcal1 (SNF2 related chromatin remodeling ATPase like 1)

Genes annotated directly: acts upstream of or within, ISO (16):
Bbs7, Brip1, Casp7, Chuk, Crebbp, Ifnar1, Ifnb1, Ikbkb, Ikbkg, Jak1, Nfkbia, Otud3, Snf8, Traf7, Ttc21b, Tyk2

Genes annotated directly: involved in, ISS; ISO (4):
- Ddx5 (DEAD box helicase 5)
- Foxr1 (forkhead box R1)
- Kat14 (lysine acetyltransferase 14)
- Zzz3 (zinc finger, ZZ domain containing 3)

Genes annotated directly: involved in, IEA; ISS; ISO (4):
- Dr1
- Ccnh (cyclin H)
- Mbip (MAP3K12 binding inhibitory protein 1)
- Sgf29 (SAGA complex associated factor 29)

Genes annotated directly: acts upstream of or within, ISO | involved in, IBA (5):
Gsc2, Camta2, Med27, Bmal2, Zfp367

Complexes and other annotated entities (45):
- AP-1 transcription factor complex FOS-JUN-NFATC2: involved in, NAS PMID:9510247
- Brain-specific SWI/SNF ATP-dependent chromatin remodeling complex, ARID1A-SMARCA2 variant: involved in, NAS PMID:17920018
- Brain-specific SWI/SNF ATP-dependent chromatin remodeling complex, ARID1A-SMARCA4 variant: involved in, NAS PMID:17920018
- Brain-specific SWI/SNF ATP-dependent chromatin remodeling complex, ARID1B-SMARCA2 variant: involved in, NAS PMID:17920018
- Brain-specific SWI/SNF ATP-dependent chromatin remodeling complex, ARID1B-SMARCA4 variant: involved in, NAS PMID:17920018
- bZIP transcription factor complex, Atf4-Creb1: involved in, IDA PMID:12871976
- CLOCK-BMAL2 transcription complex: involved in, IEA
- E2F2-DP1 transcription factor complex: involved in, IEA
- Embryonic stem cell-specific SWI/SNF ATP-dependent chromatin remodeling complex: involved in, NAS PMID:18809673
- GBAF (SWI/SNF) ATP-dependent chromatin remodeling complex, ACTL6A-BICRA-SMARCA2 variant: involved in, NAS PMID:29374058
- GBAF (SWI/SNF) ATP-dependent chromatin remodeling complex, ACTL6A-BICRA-SMARCA4 variant: involved in, NAS PMID:29374058
- GBAF (SWI/SNF) ATP-dependent chromatin remodeling complex, ACTL6A-BICRAL-SMARCA2 variant: involved in, NAS PMID:29374058
- GBAF (SWI/SNF) ATP-dependent chromatin remodeling complex, ACTL6A-BICRAL-SMARCA4 variant: involved in, NAS PMID:29374058
- GBAF (SWI/SNF) ATP-dependent chromatin remodeling complex, ACTL6B-BICRA-SMARCA2 variant: involved in, NAS PMID:29374058
- GBAF (SWI/SNF) ATP-dependent chromatin remodeling complex, ACTL6B-BICRA-SMARCA4 variant: involved in, NAS PMID:29374058
- GBAF (SWI/SNF) ATP-dependent chromatin remodeling complex, ACTL6B-BICRAL-SMARCA2 variant: involved in, NAS PMID:29374058
- GBAF (SWI/SNF) ATP-dependent chromatin remodeling complex, ACTL6B-BICRAL-SMARCA4 variant: involved in, NAS PMID:29374058
- Muscle cell-specific SWI/SNF ATP-dependent chromatin remodeling complex, ACTL6A-ARID1A-SMARCA2 variant: involved in, NAS PMID:11263494
- Muscle cell-specific SWI/SNF ATP-dependent chromatin remodeling complex, ACTL6A-ARID1A-SMARCA4 variant: involved in, NAS PMID:11263494
- Muscle cell-specific SWI/SNF ATP-dependent chromatin remodeling complex, ACTL6A-ARID1B-SMARCA2 variant: involved in, NAS PMID:11263494
- Muscle cell-specific SWI/SNF ATP-dependent chromatin remodeling complex, ACTL6A-ARID1B-SMARCA4 variant: involved in, NAS PMID:11263494
- Muscle cell-specific SWI/SNF ATP-dependent chromatin remodeling complex, ACTL6B-ARID1A-SMARCA2 variant: involved in, NAS PMID:11263494
- Muscle cell-specific SWI/SNF ATP-dependent chromatin remodeling complex, ACTL6B-ARID1A-SMARCA4 variant: involved in, NAS PMID:11263494
- Muscle cell-specific SWI/SNF ATP-dependent chromatin remodeling complex, ACTL6B-ARID1B-SMARCA2 variant: involved in, NAS PMID:11263494
- Muscle cell-specific SWI/SNF ATP-dependent chromatin remodeling complex, ACTL6B-ARID1B-SMARCA4 variant: involved in, NAS PMID:11263494
- Neural progenitor-specific SWI/SNF ATP-dependent chromatin remodeling complex, ARID1A-SMARCA2 variant: involved in, NAS PMID:17340523
- Neural progenitor-specific SWI/SNF ATP-dependent chromatin remodeling complex, ARID1A-SMARCA4 variant: involved in, NAS PMID:17340523
- Neural progenitor-specific SWI/SNF ATP-dependent chromatin remodeling complex, ARID1B-SMARCA2 variant: involved in, NAS PMID:17340523
- Neural progenitor-specific SWI/SNF ATP-dependent chromatin remodeling complex, ARID1B-SMARCA4 variant: involved in, NAS PMID:17340523
- Neuron-specific SWI/SNF ATP-dependent chromatin remodeling complex, ARID1A-SMARCA2 variant: involved in, NAS PMID:17920018
- Neuron-specific SWI/SNF ATP-dependent chromatin remodeling complex, ARID1A-SMARCA4 variant: involved in, NAS PMID:17920018
- Neuron-specific SWI/SNF ATP-dependent chromatin remodeling complex, ARID1B-SMARCA2 variant: involved in, NAS PMID:17920018
- Neuron-specific SWI/SNF ATP-dependent chromatin remodeling complex, ARID1B-SMARCA4 variant: involved in, NAS PMID:17920018
- PCAF-containing ATAC complex: involved in, ISS
- Polybromo-associated SWI/SNF ATP-dependent chromatin remodeling complex, ACTL6A variant: involved in, NAS PMID:18809673
- Polybromo-associated SWI/SNF ATP-dependent chromatin remodeling complex, ACTL6B variant: involved in, NAS PMID:18809673
- RXRalpha-RARalpha-NCOA2 retinoic acid receptor complex: involved in, IEA
- SWI/SNF ATP-dependent chromatin remodeling complex, ACTL6A-ARID1A-SMARCA2 variant: involved in, NAS PMID:11263494
- SWI/SNF ATP-dependent chromatin remodeling complex, ACTL6A-ARID1A-SMARCA4 variant: involved in, NAS PMID:11263494
- SWI/SNF ATP-dependent chromatin remodeling complex, ACTL6A-ARID1B-SMARCA2 variant: involved in, NAS PMID:11263494
- SWI/SNF ATP-dependent chromatin remodeling complex, ACTL6A-ARID1B-SMARCA4 variant: involved in, NAS PMID:11263494
- SWI/SNF ATP-dependent chromatin remodeling complex, ACTL6B-ARID1A-SMARCA2 variant: involved in, NAS PMID:11263494
- SWI/SNF ATP-dependent chromatin remodeling complex, ACTL6B-ARID1A-SMARCA4 variant: involved in, NAS PMID:11263494
- SWI/SNF ATP-dependent chromatin remodeling complex, ACTL6B-ARID1B-SMARCA2 variant: involved in, NAS PMID:11263494
- SWI/SNF ATP-dependent chromatin remodeling complex, ACTL6B-ARID1B-SMARCA4 variant: involved in, NAS PMID:11263494

GO term: regulation of transcription by RNA polymerase II
Any process that modulates the frequency, rate or extent of transcription mediated by RNA polymerase II.
Identifier: GO:0006357
Synonyms: regulation of transcription from Pol II promoter; regulation of transcription from RNA polymerase II promoter
Parent terms: is a regulation of DNA-templated transcription
Regulates: regulates transcription by RNA polymerase II
Child terms with annotated genes: negative regulation of transcription by RNA polymerase II (1014); carbon catabolite regulation of transcription from RNA polymerase II promoter (1); positive regulation of transcription by RNA polymerase II (1350); regulation of transcription initiation by RNA polymerase II (78); regulation of snRNA transcription by RNA polymerase II (3)
